Disease: germ cell cancer
Species: Danio rerio
Database: Alliance of Genome Resources disease annotations
Description: A cell type cancer that has material basis in abnormally proliferating cells derives from germ cells.
Identifier: DOID:2994
Synonyms: germ cell cancers; malignant tumor of the germ cell
Parent terms: is a cell type cancer; is a Gonadal Tissue Neoplasms
Child terms with annotated genes: endodermal sinus tumor (7); ovarian germ cell cancer (1); germ cell and embryonal cancer (51); germinoma (43); mixed germ cell cancer (1); seminoma (37); testicular germ cell cancer (1); embryonal cancer (12)
Evidence codes: IEA electronic annotation

Associated genes (12):
- ndst1b (N-deacetylase/N-sulfotransferase (heparan glucosaminyl) 1b): implicated via orthology, IEA based on sfl (Dme)
- ext1a (exostosin glycosyltransferase 1a): implicated via orthology, IEA based on ttv (Dme)
- snrpa (small nuclear ribonucleoprotein polypeptide A): implicated via orthology, IEA based on snf (Dme)
- alpi.2 (alkaline phosphatase, intestinal, tandem duplicate 2): implicated via orthology, IEA based on PHO8 (Sce)
- ndst1a (N-deacetylase/N-sulfotransferase (heparan glucosaminyl) 1a): implicated via orthology, IEA based on sfl (Dme)
- ndst2a (N-deacetylase/N-sulfotransferase (heparan glucosaminyl) 2a): implicated via orthology, IEA based on sfl (Dme)
- alp3 (alkaline phosphatase 3): implicated via orthology, IEA based on PHO8 (Sce)
- ndst2b (N-deacetylase/N-sulfotransferase (heparan glucosaminyl) 2b): implicated via orthology, IEA based on sfl (Dme)
- alpi.1 (alkaline phosphatase, intestinal, tandem duplicate 1): implicated via orthology, IEA based on PHO8 (Sce)
- snrpb2 (small nuclear ribonucleoprotein polypeptide B2): implicated via orthology, IEA based on snf (Dme)
- ext1b (exostosin glycosyltransferase 1b): implicated via orthology, IEA based on ttv (Dme)
- ext1c (exostoses (multiple) 1c): implicated via orthology, IEA based on ttv (Dme)

Further genes annotated to more specific terms (87):
baxa, baxb, braf, ccna2, ccnd2a, ccnd2b, cdkn2, cga, chek2, ctnnb1, ctnnb2, dicer1, dnaaf1, dnd1, eftud2, fas, faslg, fgf8a, fgf8b, fgfr2, fhit, foxo3a, foxo3b, gpc3, hmbsa,
hmbsb, hrasa, hrasb, igf2a, igf2b, inha, insra, insrb, jupa, jupb, kcnq1.1, kcnq1.2, kiss1, kita, kitb, kras, mgp, mlh1, mmp2, msh2, nlrc11, nlrc8, nlrc9, nme2a, nme2b.1,
nme2b.2, pcna, pdgfba, pdgfbb, pdgfra, pdgfrb, pgm1, pgm3, pitx2, pou5f3, prmt5, rarres3l, rb1, rnasel2, rnasel3, sall4, si:ch211-181d7.1, si:ch211-181d7.2, si:ch211-196h16.5, si:dkey-121n8.7, slc67a1, smad2, smad4a, smad4b, smarcb1a,
smarcb1b, st14a, st14b, tert, top6bl, tspy, tymp, vegfaa, vegfab, wnt2ba, wnt2bb, xrcc1
